Sensorineural hearing impairment (part 2 of 3)
Homo sapiens, Human Phenotype Ontology gene annotations

A type of hearing impairment in one or both ears related to an abnormal functionality of the cochlear nerve.

Identifier: HP:0000407
Synonyms: Hearing loss, sensorineural; Sensorineural deafness; Sensorineural hearing loss
Parent terms: is a Hearing impairment; is a Functional abnormality of the inner ear
Child terms with annotated genes: Progressive sensorineural hearing impairment (55); Mixed hearing impairment (42); High-frequency sensorineural hearing impairment (6); Congenital sensorineural hearing impairment (60); Low-frequency sensorineural hearing impairment (4); Mild neurosensory hearing impairment (2); Adult onset sensorineural hearing impairment (5); Bilateral sensorineural hearing impairment (98); Severe sensorineural hearing impairment (14); Childhood onset sensorineural hearing impairment (18); Profound sensorineural hearing impairment (12); Old-aged sensorineural hearing impairment (1)

Genes with this phenotype in their diseases, continued:
- MYO1A: autosomal dominant nonsyndromic deafness 48 (OMIM:607841)
- BSND: Bartter disease type 4A (OMIM:602522, 1/1)
- TMEM270: Williams syndrome (ORPHA:904, frequent)
- HGSNAT: Retinitis pigmentosa (ORPHA:791, very frequent)
- PEX10: Infantile Refsum disease (ORPHA:772, frequent); Neonatal adrenoleukodystrophy (ORPHA:44, very frequent); peroxisome biogenesis disorder 6B (OMIM:614871); 1 more
- WDR37: neurooculocardiogenitourinary syndrome (OMIM:618652, 2/4)
- EDC3: intellectual developmental disorder, autosomal recessive 50 (OMIM:616460, 1/2)
- PRF1: Familial hemophagocytic lymphohistiocytosis (ORPHA:540, very rare)
- PSEN2: Familial isolated dilated cardiomyopathy (ORPHA:154, occasional)
- PDE1C: hearing loss, autosomal dominant 74 (OMIM:618140, 28/28)
- STX11: Familial hemophagocytic lymphohistiocytosis (ORPHA:540, very rare)
- MT-TL1: MERRF syndrome (OMIM:545000); MERRF (ORPHA:551, very frequent); MELAS (ORPHA:550, frequent); 1 more
- TRAPPC11 (trafficking protein particle complex subunit 11): Triple A syndrome (ORPHA:869, occasional)
- CHD7: CHARGE syndrome (OMIM:214800, 2/2); hypogonadotropic hypogonadism 5 with or without anosmia (OMIM:612370); Kallmann syndrome (ORPHA:478, occasional)
- DSG2: Familial isolated dilated cardiomyopathy (ORPHA:154, occasional)
- DHX38: Retinitis pigmentosa (ORPHA:791, very frequent)
- TP63: EEC syndrome (ORPHA:1896, occasional); Isolated split hand-split foot malformation (ORPHA:2440, occasional)
- SCAPER: Retinitis pigmentosa (ORPHA:791, very frequent)
- PNP: Purine nucleoside phosphorylase deficiency (ORPHA:760, very rare)
- LRP12: oculopharyngodistal myopathy 1 (OMIM:164310, 2/47)
- NDUFA6: Isolated complex I deficiency (ORPHA:2609, very frequent)
- RAC1: Microcephaly-corpus callosum and cerebellar vermis hypoplasia-facial dysmorphism-intellectual disability syndrome (ORPHA:500159, occasional); intellectual developmental disorder, autosomal dominant 48 (OMIM:617751, 1/7)
- GAB1: autosomal recessive nonsyndromic hearing loss 26 (OMIM:605428)
- TMEM126B (transmembrane protein 126B): Isolated complex I deficiency (ORPHA:2609, very frequent)
- MBTPS2: Mutilating palmoplantar keratoderma with periorificial keratotic plaques (ORPHA:659, frequent)
- SLC9A1: Lichtenstein-Knorr syndrome (OMIM:616291, 3/3)
- TMPRSS3: autosomal recessive nonsyndromic hearing loss 8 (OMIM:601072)
- DVL1: autosomal dominant Robinow syndrome 2 (OMIM:616331, 3/12)
- THOC1: autosomal dominant nonsyndromic deafness 86 (OMIM:620280, 15/15)
- AP1B1: ichthyosiform erythroderma, corneal involvement, and hearing loss (OMIM:242150, 3/3)
- DCHS1: van Maldergem syndrome 1 (OMIM:601390, 4/4)
- RFC1: Cerebellar ataxia with neuropathy and bilateral vestibular areflexia syndrome (ORPHA:504476, frequent)
- ROBO3: Horizontal gaze palsy with progressive scoliosis (ORPHA:2744, occasional)
- SALL4: Duane retraction syndrome (ORPHA:233, frequent); Acro-renal-ocular syndrome (ORPHA:959, frequent); Duane-radial ray syndrome (OMIM:607323, 2/13)
- LOXL3: Autosomal recessive Stickler syndrome (ORPHA:250984, very frequent)
- HTRA2: 3-methylglutaconic aciduria type 8 (OMIM:617248, occasional)
- GJB2: ichthyosis, hystrix-like, with hearing loss (OMIM:602540, 1/1); autosomal recessive nonsyndromic hearing loss 1A (OMIM:220290); autosomal dominant keratitis-ichthyosis-hearing loss syndrome (OMIM:148210, 1/1); 3 more
- PRDM16: Familial isolated dilated cardiomyopathy (ORPHA:154, occasional); 1p36 deletion syndrome (ORPHA:1606, occasional)
- ERAL1: Perrault syndrome 6 (OMIM:617565, 2/2)
- ELMOD3: autosomal dominant nonsyndromic deafness 81 (OMIM:619500, 9/9)
- GJC2: hereditary spastic paraplegia 44 (OMIM:613206, 1/3); Autosomal recessive spastic paraplegia type 44 (ORPHA:320401, frequent)
- DUX4L1: Facioscapulohumeral dystrophy (ORPHA:269, frequent)
- TULP1: Retinitis pigmentosa (ORPHA:791, very frequent)
- PEX19: Infantile Refsum disease (ORPHA:772, frequent); Neonatal adrenoleukodystrophy (ORPHA:44, very frequent); Zellweger syndrome (ORPHA:912, frequent)
- CSPP1: Joubert syndrome 21 (OMIM:615636, 2/19)
- GLA: Fabry disease (ORPHA:324, occasional)
- PUS7: intellectual developmental disorder with abnormal behavior, microcephaly, and short stature (OMIM:618342, 2/3)
- MYH6: Familial isolated dilated cardiomyopathy (ORPHA:154, occasional)
- FLNC: Familial isolated dilated cardiomyopathy (ORPHA:154, occasional)
- SPTLC1: neuropathy, hereditary sensory and autonomic, type 1A (OMIM:162400)
- RP1L1 (RP1 like 1): Retinitis pigmentosa (ORPHA:791, very frequent)
- TPO: Familial thyroid dyshormonogenesis (ORPHA:95716, very rare)
- NEK2: Retinitis pigmentosa (ORPHA:791, very frequent)
- RPS6KA3: Coffin-Lowry syndrome (OMIM:303600); Coffin-Lowry syndrome (ORPHA:192, occasional)
- FSCN2 (fascin actin-bundling protein 2, retinal): Retinitis pigmentosa (ORPHA:791, very frequent)
- COL11A1: hearing loss, autosomal dominant 37 (OMIM:618533); Stickler syndrome type 2 (ORPHA:90654, very frequent); Autosomal dominant myopia-midfacial retrusion-sensorineural hearing loss-rhizomelic dysplasia syndrome (ORPHA:440354, frequent); 3 more
- CDK8: intellectual developmental disorder with hypotonia and behavioral abnormalities (OMIM:618748, 3/12)
- ALG2: congenital disorder of glycosylation, type Ii (OMIM:607906, 1/3)
- DUOX2: Familial thyroid dyshormonogenesis (ORPHA:95716, very rare)
- FAM161A: Retinitis pigmentosa (ORPHA:791, very frequent)
- PRTN3: Granulomatosis with polyangiitis (ORPHA:900, occasional)
- CSRP3: Familial isolated dilated cardiomyopathy (ORPHA:154, occasional)
- RP9: Retinitis pigmentosa (ORPHA:791, very frequent)
- MT-TW: MELAS (ORPHA:550, frequent); Mitochondrial DNA-associated Leigh syndrome (ORPHA:255210, occasional)
- RBM20: Familial isolated dilated cardiomyopathy (ORPHA:154, occasional)
- COX15: mitochondrial complex IV deficiency, nuclear type 1 (OMIM:220110)
- LMNB1: Adult-onset autosomal dominant leukodystrophy (ORPHA:99027, very rare)
- MRAS (muscle RAS oncogene homolog): Noonan syndrome (ORPHA:648, occasional)
- LSM7: leukodystrophy and cerebellar atrophy (OMIM:621191, 1/2)
- PTCH1: Midline interhemispheric variant of holoprosencephaly (ORPHA:93926, frequent); Lobar holoprosencephaly (ORPHA:93924, frequent); Alobar holoprosencephaly (ORPHA:93925, frequent); 1 more
- HAND2: Familial isolated dilated cardiomyopathy (ORPHA:154, occasional)
- PEX14: Infantile Refsum disease (ORPHA:772, frequent); Neonatal adrenoleukodystrophy (ORPHA:44, very frequent); Zellweger syndrome (ORPHA:912, frequent)
- DLL1: Midline interhemispheric variant of holoprosencephaly (ORPHA:93926, frequent); Lobar holoprosencephaly (ORPHA:93924, frequent); Alobar holoprosencephaly (ORPHA:93925, frequent); 1 more
- CLCNKA: Bartter disease type 4B (OMIM:613090)
- ELAC2: combined oxidative phosphorylation defect type 17 (OMIM:615440, 1/5)
- SH3TC2: Charcot-Marie-Tooth disease type 4C (ORPHA:99949, occasional)
- BTRC: Isolated split hand-split foot malformation (ORPHA:2440, occasional)
- ENPP1: Autosomal recessive hypophosphatemic rickets (ORPHA:289176, very frequent); Generalized arterial calcification of infancy (ORPHA:51608, occasional)
- NDUFAF3: Isolated complex I deficiency (ORPHA:2609, very frequent)
- PLAA: PLAA-associated neurodevelopmental disorder (ORPHA:521426, occasional)
- BBS1: Retinitis pigmentosa (ORPHA:791, very frequent)
- VPS37D: Williams syndrome (ORPHA:904, frequent)
- IARS2: Leigh syndrome (ORPHA:506, frequent); Cataract-growth hormone deficiency-sensory neuropathy-sensorineural hearing loss-skeletal dysplasia syndrome (ORPHA:436174, very frequent); cataract-growth hormone deficiency-sensory neuropathy-sensorineural hearing loss-skeletal dysplasia syndrome (OMIM:616007, 4/4)
- CRYM: autosomal dominant nonsyndromic hearing loss 40 (OMIM:616357, 3/3)
- CLPP: Perrault syndrome 3 (OMIM:614129, 10/10)
- FITM2: Siddiqi syndrome (OMIM:618635, 5/5)
- DCAF17: Woodhouse-Sakati syndrome (OMIM:241080)
- AARS1: Charcot-Marie-Tooth disease axonal type 2N (OMIM:613287)
- BEAN1: spinocerebellar ataxia type 31 (OMIM:117210, occasional)
- ABHD5: Dorfman-Chanarin disease (OMIM:275630); Neutral lipid storage disease with ichthyosis (ORPHA:98907, frequent)
- DLX6 (distal-less homeobox 6): Isolated split hand-split foot malformation (ORPHA:2440, occasional)
- MT-CO2: MELAS (ORPHA:550, frequent)
- HOXA1: HOXA1-related syndrome (OMIM:601536, 26/29)
- FBXW4: Isolated split hand-split foot malformation (ORPHA:2440, occasional)
- GATA3 (GATA binding protein 3): hypoparathyroidism-deafness-renal disease syndrome (OMIM:146255, 176/182)
- NDUFV1: Isolated complex I deficiency (ORPHA:2609, very frequent)
- LAMA4: Familial isolated dilated cardiomyopathy (ORPHA:154, occasional)
- PRCD (photoreceptor disc component): Retinitis pigmentosa (ORPHA:791, very frequent)
- NDUFS6: Isolated complex I deficiency (ORPHA:2609, very frequent)
- NIPBL: Cornelia de Lange syndrome 1 (OMIM:122470, 10/25); Cornelia de Lange syndrome (ORPHA:199, frequent)
- AP1S2: syndromic X-linked intellectual disability 5 (OMIM:304340)
- STAG2 (STAG2 cohesin complex component): Alobar holoprosencephaly (ORPHA:93925, frequent); Mullegama-Klein-Martinez syndrome (OMIM:301022); Semilobar holoprosencephaly (ORPHA:220386, frequent)
- WDR81: cerebellar ataxia, impaired intellectual development, and dysequilibrium syndrome 2 (OMIM:610185, 1/2)
- NCAPG2: Khan-Khan-Katsanis syndrome (OMIM:618460, 1/2)
- MT-ND3: Isolated complex I deficiency (ORPHA:2609, very frequent); Mitochondrial DNA-associated Leigh syndrome (ORPHA:255210, occasional)
- CNBP: Proximal myotonic myopathy (ORPHA:606, frequent)
- TFAP2A: branchiooculofacial syndrome (OMIM:113620)
- PROM1: Retinitis pigmentosa (ORPHA:791, very frequent)
- PDGFRB: acroosteolysis-keloid-like lesions-premature aging syndrome (OMIM:601812, 1/4)
- ACTB: Developmental malformations-deafness-dystonia syndrome (ORPHA:79107, very frequent); Baraitser-Winter syndrome 1 (OMIM:243310); developmental malformations-deafness-dystonia syndrome (OMIM:607371, 2/2)
- PRPF8: Retinitis pigmentosa (ORPHA:791, very frequent)
- TNNC1: Familial isolated dilated cardiomyopathy (ORPHA:154, occasional)
- NEFL: Charcot-Marie-Tooth disease type 1F (ORPHA:101085, occasional); Charcot-Marie-Tooth disease dominant intermediate G (OMIM:617882, very rare)
- RFC2: Williams syndrome (ORPHA:904, frequent)
- GTF2I (general transcription factor IIi): Williams syndrome (ORPHA:904, frequent)
- CEP78: cone-rod dystrophy and hearing loss 1 (OMIM:617236, 2/2); Usher syndrome type 3 (ORPHA:231183, very frequent)
- PHOX2B: Haddad syndrome (ORPHA:99803, occasional)
- MYBPC3: Familial isolated dilated cardiomyopathy (ORPHA:154, occasional)
- SMPX: hearing loss, X-linked 4 (OMIM:300066)
- SCO2: mitochondrial complex IV deficiency, nuclear type 1 (OMIM:220110)
- NRAS: Noonan syndrome 6 (OMIM:613224); Noonan syndrome (ORPHA:648, occasional)
- CDC42BPB: Chilton-Okur-Chung neurodevelopmental syndrome (OMIM:619841, 1/13)
- ADK: adenosine kinase deficiency (OMIM:614300, 2/6)
- GATAD1: Familial isolated dilated cardiomyopathy (ORPHA:154, occasional)
- INF2: Charcot-Marie-Tooth disease dominant intermediate E (OMIM:614455, 4/12)
- POGZ: intellectual disability-microcephaly-strabismus-behavioral abnormalities syndrome (OMIM:616364, 21/66); White-Sutton syndrome (ORPHA:468678, occasional)
- SLC26A4: autosomal recessive nonsyndromic hearing loss 4 (OMIM:600791, 10/10); Pendred syndrome (ORPHA:705, very frequent)
- AHR: Retinitis pigmentosa (ORPHA:791, very frequent)
- NRL (neural retina leucine zipper): Retinitis pigmentosa (ORPHA:791, very frequent)
- GLYCTK: D-glyceric aciduria (OMIM:220120, occasional)
- AHI1: Retinitis pigmentosa (ORPHA:791, very frequent)
- IYD: Familial thyroid dyshormonogenesis (ORPHA:95716, very rare)
- ARHGDIA: nephrotic syndrome, type 8 (OMIM:615244)
- BUD23: Williams syndrome (ORPHA:904, frequent)
- ERCC5: COFS syndrome (ORPHA:1466, frequent); Xeroderma pigmentosum (ORPHA:910, frequent)
- SLC44A4: hearing loss, autosomal dominant 72 (OMIM:617606)
- ROBO1: neurooculorenal syndrome (OMIM:620305, 1/1)
- CCDC50: autosomal dominant nonsyndromic hearing loss 44 (OMIM:607453, 18/18)
- GTF2IRD2: Williams syndrome (ORPHA:904, frequent)
- ERCC2: COFS syndrome (ORPHA:1466, frequent); Xeroderma pigmentosum (ORPHA:910, frequent); xeroderma pigmentosum group D (OMIM:278730)
- COX10: mitochondrial complex IV deficiency, nuclear type 1 (OMIM:220110); mitochondrial complex IV deficiency, nuclear type 3 (OMIM:619046, 1/2)
- CLIP2 (CAP-Gly domain containing linker protein 2): Williams syndrome (ORPHA:904, frequent)
- MT-TF: MERRF syndrome (OMIM:545000); MERRF (ORPHA:551, very frequent); MELAS (ORPHA:550, frequent)
- PIK3R1: SHORT syndrome (ORPHA:3163, very frequent); SHORT syndrome (OMIM:269880)
- BCAP31: CADDS (ORPHA:369942, frequent); severe motor and intellectual disabilities-sensorineural deafness-dystonia syndrome (OMIM:300475, 6/6)
- BDP1: hearing loss, autosomal recessive 112 (OMIM:618257, 4/4)
- DAB1: Spinocerebellar ataxia type 37 (ORPHA:363710, frequent)
- PJVK: autosomal recessive nonsyndromic hearing loss 59 (OMIM:610220)
- ATP5F1E: Isolated ATP synthase deficiency (ORPHA:254913, occasional)
- PRORP: combined oxidative phosphorylation deficiency 54 (OMIM:619737, 2/8)
- CD151: epidermolysis bullosa simplex 7, with nephropathy and deafness (OMIM:609057, 3/3)
- EPG5: neurodevelopmental disorder with parkinsonism or other movement abnormalities (OMIM:621506, 4/12); Vici syndrome (ORPHA:1493, occasional); Vici syndrome (OMIM:242840, occasional)
- GDF5: Proximal symphalangism (ORPHA:3250, frequent)
- MT-TH: MERRF syndrome (OMIM:545000); MERRF (ORPHA:551, very frequent); MELAS (ORPHA:550, frequent)
- SMC1A: Cornelia de Lange syndrome (ORPHA:199, frequent); Semilobar holoprosencephaly (ORPHA:220386, frequent)
- IFT43: Retinitis pigmentosa (ORPHA:791, very frequent)
- RNU6-8: Retinitis pigmentosa (ORPHA:791, very frequent)
- LONP1: CODAS syndrome (OMIM:600373, 2/11); CODAS syndrome (ORPHA:1458, frequent)
- TUB: Retinitis pigmentosa (ORPHA:791, very frequent)
- DUSP6 (dual specificity phosphatase 6): Kallmann syndrome (ORPHA:478, occasional)
- KCNH1: Zimmermann-Laband syndrome (ORPHA:3473, very rare)
- SPEN: 1p36 deletion syndrome (ORPHA:1606, occasional)
- ERCC8: Cockayne syndrome type 1 (OMIM:216400, 8/8)
- MANF: diabetes, deafness, developmental delay, and short stature syndrome (OMIM:620651, 2/2)
- MYH7: Familial isolated dilated cardiomyopathy (ORPHA:154, occasional)
- DHX16: neuromuscular disease and ocular or auditory anomalies with or without seizures (OMIM:618733, 1/4)
- NEDD4L: periventricular nodular heterotopia 7 (OMIM:617201, 1/7)
- ATP1A3: cerebellar ataxia-areflexia-pes cavus-optic atrophy-sensorineural hearing loss syndrome (OMIM:601338, 10/10); Cerebellar ataxia-areflexia-pes cavus-optic atrophy-sensorineural hearing loss syndrome (ORPHA:1171, very frequent)
- TNNI3: Familial isolated dilated cardiomyopathy (ORPHA:154, occasional)
- NOG: Proximal symphalangism (ORPHA:3250, frequent); brachydactyly type B2 (OMIM:611377, occasional)
- THRB: Resistance to thyroid hormone due to a mutation in thyroid hormone receptor beta (ORPHA:566243, occasional)
- XYLT2: spondylo-ocular syndrome (OMIM:605822, 3/4)
- GALK1: Galactokinase deficiency (ORPHA:79237, very rare)
- SCN5A: Familial isolated dilated cardiomyopathy (ORPHA:154, occasional)
- GPC4: Keipert syndrome (OMIM:301026, 3/9); Keipert syndrome (ORPHA:2662, very frequent)
- EFNB1: Craniofrontonasal dysplasia (ORPHA:1520, frequent)
- PRPF31: Retinitis pigmentosa (ORPHA:791, very frequent)
- TBL2: Williams syndrome (ORPHA:904, frequent)
- PPCS: Familial isolated dilated cardiomyopathy (ORPHA:154, occasional)
- FOXC1: Axenfeld-Rieger syndrome type 3 (OMIM:602482)
- CATSPER2: Deafness-infertility syndrome (ORPHA:94064, very frequent)
- TMEM38B: osteogenesis imperfecta type 14 (OMIM:615066, 2/8)
- COX11: mitochondrial complex IV deficiency, nuclear type 23 (OMIM:620275, 1/2)
- POMK: muscular dystrophy-dystroglycanopathy (congenital with brain and eye anomalies), type a, 12 (OMIM:615249, occasional)
- NCF1: Williams syndrome (ORPHA:904, frequent)
- TPM1: Familial isolated dilated cardiomyopathy (ORPHA:154, occasional)
- HSD17B4: Perrault syndrome 1 (OMIM:233400, 2/2)
- SEMA3A: Kallmann syndrome (ORPHA:478, occasional)
- PRPF3: Retinitis pigmentosa (ORPHA:791, very frequent)
- LETM1: Wolf-Hirschhorn syndrome (OMIM:194190, 15%)
- COL9A2 (collagen type IX alpha 2 chain): Stickler syndrome, type 5 (OMIM:614284, 8/8); Autosomal recessive Stickler syndrome (ORPHA:250984, very frequent)
- SUCLA2: Mitochondrial DNA depletion syndrome, encephalomyopathic form with methylmalonic aciduria (ORPHA:1933, very frequent); mitochondrial DNA depletion syndrome, encephalomyopathic form with methylmalonic aciduria (OMIM:612073)
- CNGB1 (cyclic nucleotide gated channel subunit beta 1): Retinitis pigmentosa (ORPHA:791, very frequent)
- DISP1: Midline interhemispheric variant of holoprosencephaly (ORPHA:93926, frequent); Lobar holoprosencephaly (ORPHA:93924, frequent); Alobar holoprosencephaly (ORPHA:93925, frequent); 1 more
- ELOVL1 (ELOVL fatty acid elongase 1): ichthyotic keratoderma, spasticity, hypomyelination, and dysmorphic facial features (OMIM:618527, 2/2)
- TUBB4B: Leber congenital amaurosis with early-onset deafness (OMIM:617879, 6/6)
- NDUFS3: Isolated complex I deficiency (ORPHA:2609, very frequent)
- HKDC1: Retinitis pigmentosa (ORPHA:791, very frequent)
- MT-ND1: MELAS (ORPHA:550, frequent); Isolated complex I deficiency (ORPHA:2609, very frequent); Mitochondrial DNA-associated Leigh syndrome (ORPHA:255210, occasional)
- NDUFS4: mitochondrial complex I deficiency, nuclear type 1 (OMIM:252010); Isolated complex I deficiency (ORPHA:2609, very frequent)
- FGFR3: Muenke syndrome (ORPHA:53271, frequent); Saethre-Chotzen syndrome (ORPHA:794, occasional); Lacrimoauriculodentodigital syndrome (ORPHA:2363, occasional); 2 more
- DMD: Familial isolated dilated cardiomyopathy (ORPHA:154, occasional)
- MT-ATP6: Mitochondrial DNA-associated Leigh syndrome (ORPHA:255210, occasional); Isolated ATP synthase deficiency (ORPHA:254913, occasional)
- WNT10B: Isolated split hand-split foot malformation (ORPHA:2440, occasional)
- GABRD: 1p36 deletion syndrome (ORPHA:1606, occasional)
- SEM1: Isolated split hand-split foot malformation (ORPHA:2440, occasional)
- STRC: Deafness-infertility syndrome (ORPHA:94064, very frequent); autosomal recessive nonsyndromic hearing loss 16 (OMIM:603720, obligate)
- KDM6A: Kabuki syndrome 1 (OMIM:147920, 6/6); Kabuki syndrome (ORPHA:2322, frequent)
- ZIC2: Midline interhemispheric variant of holoprosencephaly (ORPHA:93926, frequent); Lobar holoprosencephaly (ORPHA:93924, frequent); Alobar holoprosencephaly (ORPHA:93925, frequent); 1 more
- TSPEAR: autosomal recessive nonsyndromic hearing loss 98 (OMIM:614861, 3/3)
- CCBE1: Hennekam lymphangiectasia-lymphedema syndrome 1 (OMIM:235510)
- PEX16: Infantile Refsum disease (ORPHA:772, frequent); Neonatal adrenoleukodystrophy (ORPHA:44, very frequent); Zellweger syndrome (ORPHA:912, frequent)
- PIK3C2A (phosphatidylinositol-4-phosphate 3-kinase catalytic subunit type 2 alpha): Oculoskeletodental syndrome (ORPHA:557003, occasional)
- TAF1A: Familial isolated dilated cardiomyopathy (ORPHA:154, occasional)
- PDK3: Charcot-Marie-Tooth disease X-linked dominant 6 (OMIM:300905, 1/5); X-linked Charcot-Marie-Tooth disease type 6 (ORPHA:352675, occasional)
- DIAPH1: autosomal dominant nonsyndromic hearing loss 1 (OMIM:124900, 8/8)
- NDUFB9: Isolated complex I deficiency (ORPHA:2609, very frequent)
- SLC52A3: Brown-Vialetto-van Laere syndrome 1 (OMIM:211530)
- GAS1: Midline interhemispheric variant of holoprosencephaly (ORPHA:93926, frequent); Lobar holoprosencephaly (ORPHA:93924, frequent); Alobar holoprosencephaly (ORPHA:93925, frequent); 1 more
- HAAO: vertebral, cardiac, renal, and limb defects syndrome 1 (OMIM:617660, 2/2)
- MT-TV: Mitochondrial DNA-associated Leigh syndrome (ORPHA:255210, occasional)
- REST (RE1 silencing transcription factor): autosomal dominant nonsyndromic hearing loss 27 (OMIM:612431)
- DLX5: split hand-foot malformation 1 with sensorineural hearing loss (OMIM:220600, 2/2); Isolated split hand-split foot malformation (ORPHA:2440, occasional)
- LDB3: Familial isolated dilated cardiomyopathy (ORPHA:154, occasional)
- RBP3: Retinitis pigmentosa (ORPHA:791, very frequent)
- NAGA: alpha-N-acetylgalactosaminidase deficiency type 2 (OMIM:609242)
- RNF13: developmental and epileptic encephalopathy, 73 (OMIM:618379, 2/2); RNF13-related severe early-onset epileptic encephalopathy (ORPHA:544503, frequent)
- TRPV3 (transient receptor potential cation channel subfamily V member 3): Mutilating palmoplantar keratoderma with periorificial keratotic plaques (ORPHA:659, frequent)
- NDP (norrin cystine knot growth factor NDP): Norrie disease (OMIM:310600); Norrie disease (ORPHA:649, occasional)
- RRAS2: Noonan syndrome (ORPHA:648, occasional)
- NDUFB10: Isolated complex I deficiency (ORPHA:2609, very frequent)
- ANKH: Craniometaphyseal dysplasia (ORPHA:1522, occasional)
- CBL: Noonan syndrome (ORPHA:648, occasional)
- MED16 (mediator complex subunit 16): Guillouet-Gordon syndrome (OMIM:621220, 3/4)
- CLRN1: Retinitis pigmentosa (ORPHA:791, very frequent); Usher syndrome type 3A (OMIM:276902, 2/2); Usher syndrome type 3 (ORPHA:231183, very frequent)
- SRP72: autosomal dominant aplasia and myelodysplasia (OMIM:614675, 4/6)
- CASK: syndromic X-linked intellectual disability Najm type (OMIM:300749, 2/4); X-linked intellectual disability, Najm type (ORPHA:163937, frequent); FG syndrome 4 (OMIM:300422, 4/6)
- RAB23: RAB23-related Carpenter syndrome (OMIM:201000)
- PPIB: Autosomal dominant optic atrophy, classic form (ORPHA:98673, frequent)
- ATP2B2: hearing loss, autosomal dominant 82 (OMIM:619804, 11/11)
- LRAT: Retinitis pigmentosa (ORPHA:791, very frequent)
- PRPS1: Severe phosphoribosylpyrophosphate synthetase superactivity (ORPHA:411543, frequent); Mild phosphoribosylpyrophosphate synthetase superactivity (ORPHA:411536); Charcot-Marie-Tooth disease X-linked recessive 5 (OMIM:311070); 3 more
- TRMT10C: combined oxidative phosphorylation defect type 30 (OMIM:616974, 1/2)
- TMEM147: neurodevelopmental disorder with facial dysmorphism, absent language, and pseudo-pelger-huet anomaly (OMIM:620075, 1/23)
- GATA2: GATA2 deficiency spectrum (ORPHA:228423, very frequent)
- VPS13B: Cohen syndrome (ORPHA:193, occasional)
- BCS1L: Björnstad syndrome (ORPHA:123, very frequent); Bjornstad syndrome (OMIM:262000, 5/5)
- PRMT7: Short stature-brachydactyly-obesity-global developmental delay syndrome (ORPHA:464288, occasional)
- ATP6AP1: immunodeficiency 47 (OMIM:300972, 3/11)
- UNC13A (unc-13 homolog A): neurodevelopmental disorder with hypotonia, epilepsy, and absent speech (OMIM:621455, 1/1)
- MT-CO3: MELAS (ORPHA:550, frequent)
- OTOF: autosomal recessive nonsyndromic hearing loss 9 (OMIM:601071, 3/3)
- DOT1L: Nil-Deshwar neurodevelopmental syndrome (OMIM:621265, 2/4)
- PDPN (podoplanin): 1p36 deletion syndrome (ORPHA:1606, occasional)
- KRAS: Noonan syndrome (ORPHA:648, occasional)
- G6PC3 (glucose-6-phosphatase catalytic subunit 3): autosomal recessive severe congenital neutropenia due to G6PC3 deficiency (OMIM:612541, 2/12)
- SLC25A4 (solute carrier family 25 member 4): progressive external ophthalmoplegia with mitochondrial DNA deletions, autosomal dominant 2 (OMIM:609283, 4/20)
- COQ6 (coenzyme Q6, monooxygenase): familial steroid-resistant nephrotic syndrome with sensorineural deafness (OMIM:614650, 10/12)
- TYMP: mitochondrial DNA depletion syndrome 1 (OMIM:603041, 14/31); Mitochondrial neurogastrointestinal encephalomyopathy (ORPHA:298, frequent)
- ERCC1 (ERCC excision repair 1, endonuclease non-catalytic subunit): COFS syndrome (ORPHA:1466, frequent)
- NUBPL: Isolated complex I deficiency (ORPHA:2609, very frequent)
- UBE4B: 1p36 deletion syndrome (ORPHA:1606, occasional)
- CRYAB: Familial isolated dilated cardiomyopathy (ORPHA:154, occasional)
- SIX6: anophthalmia/microphthalmia-esophageal atresia syndrome (OMIM:206900)
- ZNF513: Retinitis pigmentosa (ORPHA:791, very frequent)
- ABCC1: hearing loss, autosomal dominant 77 (OMIM:618915, 13/13)
- PTPRQ: hearing loss, autosomal dominant 73 (OMIM:617663, 7/7)
- MT-ND6: MELAS (ORPHA:550, frequent); Mitochondrial DNA-associated Leigh syndrome (ORPHA:255210, occasional)
- PROKR2: Septo-optic dysplasia spectrum (ORPHA:3157, occasional); Kallmann syndrome (ORPHA:478, occasional)
- MT-CO1: MELAS (ORPHA:550, frequent)
- ASAH1: Spinal muscular atrophy-progressive myoclonic epilepsy syndrome (ORPHA:2590, occasional)
- PAX3: Waardenburg syndrome type 3 (OMIM:148820); craniofacial-deafness-hand syndrome (OMIM:122880); Craniofacial-deafness-hand syndrome (ORPHA:1529, very frequent)
- KARS1: autosomal recessive nonsyndromic hearing loss 89 (OMIM:613916, 13/13); DEAFNESS, CONGENITAL, AND ADULT-ONSET PROGRESSIVE LEUKOENCEPHALOPATHY (OMIM:619196, 1/1); leukoencephalopathy, progressive, infantile-onset, with or without deafness (OMIM:619147, 2/2)
- PNPT1: Combined oxidative phosphorylation defect type 13 (ORPHA:319514, frequent); combined oxidative phosphorylation defect type 13 (OMIM:614932)
- ODC1: neurodevelopmental disorder with alopecia and brain abnormalities (OMIM:619075, 1/1); Global developmental delay-alopecia-macrocephaly-facial dysmorphism-structural brain anomalies syndrome (ORPHA:544488, occasional)
- PSEN1: Familial isolated dilated cardiomyopathy (ORPHA:154, occasional)
- ESRRB: autosomal recessive nonsyndromic hearing loss 35 (OMIM:608565, 8/8)
- WDR11: intellectual developmental disorder, autosomal recessive 78 (OMIM:620237, 1/6); Kallmann syndrome (ORPHA:478, occasional)
- PCNT: Microcephalic osteodysplastic primordial dwarfism type II (ORPHA:2637, frequent)
- BCR: Distal 22q11.2 microdeletion syndrome (ORPHA:261330, occasional)
- PRDM5: Brittle cornea syndrome (ORPHA:90354, frequent)
- SELENOI: spastic paraplegia 81, autosomal recessive (OMIM:618768, 1/4)
- ACVR1: fibrodysplasia ossificans progressiva (OMIM:135100)
- OTOA: autosomal recessive nonsyndromic hearing loss 22 (OMIM:607039)
- ADPRS: neurodegeneration, childhood-onset, stress-induced, with variable ataxia and seizures (OMIM:618170, 3/25)
- PNPLA6: Laurence-Moon syndrome (ORPHA:2377, frequent)
- KCNN3: Zimmermann-Laband syndrome (ORPHA:3473, very rare)
- USP48 (ubiquitin specific peptidase 48): hearing loss, autosomal dominant 85 (OMIM:620227, 8/9)
- DHRSX: congenital disorder of glycosylation, type 1DD (OMIM:301133, 3/3)
- NDUFAF2: Isolated complex I deficiency (ORPHA:2609, very frequent)
- NDUFS8: Isolated complex I deficiency (ORPHA:2609, very frequent)
- TRNT1: congenital sideroblastic anemia-B-cell immunodeficiency-periodic fever-developmental delay syndrome (OMIM:616084, 5/11)
- MPZ: Charcot-Marie-Tooth disease type 2J (OMIM:607736)
- PKHD1L1: autosomal recessive nonsyndromic hearing loss 124 (OMIM:620794, 4/4)
- MT-ND2: Isolated complex I deficiency (ORPHA:2609, very frequent); Mitochondrial DNA-associated Leigh syndrome (ORPHA:255210, occasional)
- CAP2: Familial isolated dilated cardiomyopathy (ORPHA:154, occasional)
- MYO7A (myosin VIIA): Usher syndrome type 1B (OMIM:276900, 1/1); autosomal recessive nonsyndromic hearing loss 2 (OMIM:600060); Usher syndrome type 2 (ORPHA:231178, very frequent); 1 more
- TMEM67 (transmembrane protein 67): RHYNS Syndrome (OMIM:602152, 1/1)
- MAK: Retinitis pigmentosa (ORPHA:791, very frequent)
- GJA5: chromosome 1q21.1 deletion syndrome (OMIM:612474, 1/21)
- HOXB1: facial paresis, hereditary congenital, 3 (OMIM:614744)
- TRMT10A: Primary microcephaly-mild intellectual disability-young-onset diabetes syndrome (ORPHA:391408, occasional)
- COL4A5: X-linked Alport syndrome-diffuse leiomyomatosis (ORPHA:1018, frequent); X-linked Alport syndrome (OMIM:301050)
- CHN1: Duane retraction syndrome (ORPHA:233, frequent)
- NDUFS2: Isolated complex I deficiency (ORPHA:2609, very frequent)
- AP3D1: Ocular albinism with late-onset sensorineural deafness (ORPHA:1000, very frequent)
- EIF4H: Williams syndrome (ORPHA:904, frequent)
- CFAP20 (cilia and flagella associated protein 20): Retinitis pigmentosa (ORPHA:791, very frequent)
- PLOD3: bone fragility with contractures, arterial rupture, and deafness (OMIM:612394, 1/1)
- HARS2: Perrault syndrome 2 (OMIM:614926, 5/5)
- SEMA4A: Retinitis pigmentosa (ORPHA:791, very frequent)
- HLA-DPB1: Granulomatosis with polyangiitis (ORPHA:900, occasional)
- MARS1: spastic paraplegia 70, autosomal recessive (OMIM:620323, 1/2)
- FIG4: Yunis-Varon syndrome (OMIM:216340, 1/2)
- MIA3: odontochondrodysplasia 2 with hearing loss and diabetes (OMIM:619269, 4/4)
- NDNF: Kallmann syndrome (ORPHA:478, occasional)
- UBA1: VEXAS syndrome (OMIM:301054)
- DOLK: Familial isolated dilated cardiomyopathy (ORPHA:154, occasional)
- MAP3K20: split-foot malformation-mesoaxial polydactyly syndrome (OMIM:616890, 4/5)
- ALMS1: Alstrom syndrome (OMIM:203800, 1/1)
- AFG2B: hearing loss, autosomal recessive 119 (OMIM:619615, 22/22)
- TNFRSF11B: juvenile Paget disease (OMIM:239000)
- XPA: Xeroderma pigmentosum (ORPHA:910, frequent); xeroderma pigmentosum group A (OMIM:278700)
- AMOTL1: craniofaciocardiohepatic syndrome (OMIM:621192, 2/2)
- GLI3: Acrocallosal syndrome (ORPHA:36, occasional)
- NDUFA11: Isolated complex I deficiency (ORPHA:2609, very frequent)
- IFT172: Retinitis pigmentosa (ORPHA:791, very frequent)
